Decreased cervical spine flexion due to contractures of posterior cervical muscles
Homo sapiens, DisGeNET, all sources

UMLS: C1839653
Class: Finding

Score 0.1 to 0.3 (7):
EMD FHL1 LMNA PLEC SYNE2 SYNE1 TMEM43
